# embryonic camera-type eye formation

Organism: Danio rerio
Source: Gene Ontology annotations
Aspect: biological process
Evidence codes: IMP mutant phenotype

The developmental process pertaining to the initial formation of a camera-type eye from unspecified neurectoderm. This process begins with the differentiation of cells that form the optic field and ends when the optic cup has attained its shape.

Genes annotated directly (1):
- tcf7l1a (transcription factor 7 like 1a): acts upstream of or within, IMP PMID:30777146

Further genes annotated to more specific terms (26):
- tln1 (talin 1)
- adamts16 (ADAM metallopeptidase with thrombospondin type 1 motif, 16)
- nid2a (nidogen 2a (osteonidogen))
- sema6a (sema domain, transmembrane domain (TM), and cytoplasmic domain, (semaphorin) 6A)
- fat1a (FAT atypical cadherin 1a)
- ptch2 (patched 2)
- plxna2 (plexin A2)
- phactr4b (phosphatase and actin regulator 4b)
- mib1 (MIB E3 ubiquitin protein ligase 1)
- vax2 (ventral anterior homeobox 2)
- mab21l2 (mab-21-like 2)
- phactr4a (phosphatase and actin regulator 4a)
- lmx1bb (LIM homeobox transcription factor 1, beta b)
- tfec (transcription factor EC)
- vax1 (ventral anterior homeobox 1)
- afap1l2 (actin filament associated protein 1 like 2)
- wnt11f2 (wnt 11, family member 2)
- tdgf1 (teratocarcinoma-derived growth factor 1)
- foxh1 (forkhead box H1)
- sema6ca (sema domain, transmembrane domain (TM), and cytoplasmic domain, (semaphorin) 6Ca)
- rax (retina and anterior neural fold homeobox)
- sfrp1a (secreted frizzled-related protein 1a)
- pitx2 (paired-like homeodomain 2)
- plxna1a (plexin A1a)
- fgf8a (fibroblast growth factor 8a)
- foxc1a (forkhead box C1a)

Identifier: GO:0060900
Parent terms: is a anatomical structure formation involved in morphogenesis; part of embryonic camera-type eye morphogenesis
Child terms with annotated genes: optic cup morphogenesis involved in camera-type eye development (20); optic vesicle formation (2); lens placode formation involved in camera-type eye formation (4)
